Organism: Homo sapiens
Source: ChEA3 tissue library, fibroblast
Content: genes co-expressed with the factor in samples of this tissue

Co-expressed genes (300):
H4C1, SHF, ARGFXP1, ACSF2, YEATS2, U91328.2, ZGLP1, H2BC3, ZNF781, MARCKSL1P2, CD6, OR51E2, KDM4B, ODAD1, ZFR2, TMEM120B, H4C13, ATG16L2, GTF2IRD2, D2HGDH, BRF1, AZU1, S1PR3, ARGFX, MAP3K11,
LGR6, DPP9, H2AC12, KLHL2, TTI2, NCKAP1L, AC098614.2, H2AC7, KY, GPR137C, ANKRD30B, OSBPL10, MAPK12, DDB1, PTCH2, SCAMP4, H2BC2P, PGPEP1, TSPAN10, ZNF623, ATP5PD, NPHP1, DHX34, DAGLB, UAP1L1,
NEURL4, XYLT2, RIMBP3, H4C2, EHMT1, SH2B1, MAN2C1, RAB37, C15orf62, ISCA1, H2BC20P, E2F3P2, H4C9, HDAC10, H4C16, ST8SIA1, GTF3C5, BRAT1, MEGF8, FAM193B, DVL2, DDX19A, H6PD, H4C11, EFCAB12,
DACT3, KIR2DL2, FKRP, TOR3A, KMT2B, SIAE, PCDHGB8P, INPPL1, AC011515.2, NUMA1, PRMT7, H4C8, ZNF3, H3C13, AMT, DDX25, CAMK2G, CCL16, EPHB4, H3P4, RAB11FIP3, GPR4, H2AC15, ZNF90P3, NEK4,
PLCD4, SYMPK, MAPK8IP3, ANAPC2, H4C5, ZSWIM8, AC002314.4, NDOR1, TUBD1, WDR31, EPHA3, H2AC4, PCNX3, H2BC11, PYCR2, LLGL1, RTEL1-TNFRSF6B, SLC12A9, GNPTAB, MIB2, VENTX, PRDM12, ZC3H7B, SPATA32, HS3ST2,
CTD-2369P2.10, EXOC7, RP11-497H16.5, AKT2, ACIN1, ZNF512B, SNRNP70, LNX2, RTCA, C20orf144, CNOT12, BLTP3A, KCNMB4, ZNF500, KIAA0586, H4C6, CAPN10, MINK1, KIFC2, MTA1, LRCH4, NOP53, GIGYF1, RP11-958N24.1, SLC12A4,
ZNF638, LENG8, PHRF1, SBNO2, PKD1, MLLT6, RP11-1212A22.1, STAT6, LZTR1, CAPN15, NPAP1P3, ZNF598, TCF7L1, GRK2, PLXNB2, H2BC17, SH3GLB2, NGRN, TMEM107, USP19, POMZP3, PTCH1, RP11-1217F2.9, ARFGAP1, ARAP1,
CCDC24, TMEM259, CIC, SULT1C2, H4C4, USP20, NOX5, TNRC18, LAMB2, MAP2K2, DNAJB2, RP11-358N4.3, RPTOR, ATXN7L3, ZNF646, RBMY2EP, SKIC2, SPEG, IFT140, CICP14, ABCA2, TNK2, LZTS2, INTS1, TMEM94,
TNS2, CUL7, LDB1, SLC35E2B, NUCB1, PPP1R12C, UPF1, TMEM130, TAOK2, POFUT2, B4GALT5, ARHGEF25, EML3, H2AC21, PLXNA1, INMT, ABL1, PBX2, PRNT, PKD1P1, SLC1A6, CPA1, ASXL1, TRAF7, CLSTN1,
ANKZF1, OR2T2, MLLT1, DLG4, BTBD2, MAFK, PLCD3, PRX, HEMK1, TUBGCP6, SLC2A4RG, MAST2, EHBP1L1, MTMR9LP, CLASRP, SLC24A4, TBC1D9B, STK11IP, TSPY6P, CDC42BPB, KATNIP, HLCS, TEDDM1, USF2, PI4KA,
MED25, PLCG1, ADCY6, PTK7, PPP1R9B, MAN2B1, SLC28A2, DUX4L45, NLGN2, AP2A1, MICA, ZSCAN31, MRC2, FAM197Y4, SLC38A10, MATCAP2, NDST1, KRT71, ACAP3, DMPK, ZNF865, MYO18A, CTD-3020H12.3, DBP, DEFB4A,
ELOA3BP, DEF8, ZMIZ2, SCRIB, FKBP10, CPSF1, ARHGEF17, CEP170B, SLC27A1, PPP4R3B, ZDHHC8, ANKRD13D, STRN4, LCE1C, KCTD2, RHOT2, PEX5, H2BC10, LRP5, ARMC5, GRAMD4P5, BAGE2, ATXN2L, RXRB, STK11

Transcription factor: SGSM2 (small G protein signaling modulator 2)
